Organism: Homo sapiens
Source: miEAA, NPInter mature

microRNAs (3):
hsa-miR-143-3p, hsa-miR-4770, hsa-miR-6088

microRNA set: RP11-365N19.2
